uridylyltransferase activity
Homo sapiens, Harmonizome dataset GO Molecular Function Annotations 2015

Catalysis of the transfer of an uridylyl group to an acceptor. (Gene Ontology, GO_0070569)

Link: http://amigo.geneontology.org/amigo/term/GO:0070569
Set type: molecular function

Genes (7):
- GALT (galactose-1-phosphate uridylyltransferase)
- TUT1 (terminal uridylyl transferase 1, U6 snRNA-specific)
- TUT4 (terminal uridylyl transferase 4)
- TUT7 (terminal uridylyl transferase 7)
- UAP1 (UDP-N-acetylglucosamine pyrophosphorylase 1)
- UAP1L1 (UDP-N-acetylglucosamine pyrophosphorylase 1 like 1)
- UGP2 (UDP-glucose pyrophosphorylase 2)
